hsa-miR-4638-5p
Homo sapiens, Harmonizome dataset TargetScan Predicted Nonconserved microRNA Targets

Link: http://www.targetscan.org/cgi-bin/targetscan/vert_70/targetscan.cgi?mirg=hsa-miR-4638-5p
Set type: microRNA
Association: target gene-microRNA associations predicted using nonconserved miRNA seed sequences
Measurement: association by computational motif search

Genes (178):
SLC44A4, USP49, MIGA1, CD5, CTDSPL, LYPLAL1, HAUS5, TRIM52, LCOR, IL20RB, KYNU, SLC25A24, MYH7, SEC61A2, MGAT4A, SPAG16, DTX3, GGA1, MAN1A1, GOLGA6C, GOLGA6D, GOLGA6B, GOLGA6A, PTPRA, DFFA,
ZXDC, FUT6, BCL2L11, ENPP5, SOX8, GNPTAB, KCNH6, SLC7A4, MANBA, NDUFA11, TRIP13, GTF2H2C, NBPF11, POMT1, EDARADD, CAVIN4, ZNF277, DUSP19, FGFR2, LRRC4, KIAA1614, SPN, CDH23, ZBP1, DMBX1,
PTPN2, TMEM207, ZNF773, HM13, C12orf43, TRIM14, ISG20L2, IER2, GCLM, ZNF710, SLCO3A1, EID2B, AP5B1, LRRC32, DSC1, IL18, OGDH, RPTN, TAF1A, SPTLC1, CTNNA1, TBC1D14, MFSD11, PIWIL2, IGSF9B,
KCNRG, MTG2, PPFIA2, FAM216B, ZNF514, B3GNT6, RAD23B, NME6, FBLIM1, PLPP5, SNAPC1, STAG3, ABHD11, JHY, DNAJC22, SEMA3E, GREB1, HSH2D, ANKRD45, IFT22, RASSF6, ELOC, MARVELD3, LINC01565, ZNF669,
C15orf40, SIGLEC11, FBXO6, KRABD2, MSH3, KNG1, TRMT10B, GFI1, RPA2, CRK, ZNF587, NLRP12, PRKN, SCRIB, ZNF91, TCF7, PTK6, MANEAL, NADSYN1, TONSL, TMEM217, P2RY8, MCUR1, STRIP2, ERAP2,
CTC1, ZNF44, TRAPPC13, PCDHB9, CTSB, ZNF114, HIC2, PLXNA2, FLT1, EYA2, ST3GAL2, GBP6, TMIGD2, LDB3, MYCL, OTUD6A, LRRC8B, CC2D2A, QRSL1, RHBDL2, PNPT1, TMEM17, OXNAD1, SLC35H1, MVB12B,
BAIAP3, ARNT2, SPIRE2, DNAAF10, ST3GAL4, SFTPB, ZNF552, DIS3L, CCR6, C9orf78, RAD50, RCAN1, ZNF841, USP35, FGD4, RASSF8, TNFSF14, PIPOX, CXorf38, LIMD1, PLEKHA5, USP54, ORC6, SLC35E3, CSAD,
PDCD7, APOF, GATAD1
